# MAP3K5

Organism: Homo sapiens
Source: miEAA, miRTarBase mature

microRNAs (20):
hsa-miR-1224-3p, hsa-miR-1303, hsa-miR-130b-5p, hsa-miR-19a-3p, hsa-miR-208a-5p, hsa-miR-208b-5p, hsa-miR-20a-5p, hsa-miR-218-5p, hsa-miR-301a-3p, hsa-miR-302b-5p, hsa-miR-302d-5p, hsa-miR-425-5p, hsa-miR-4517, hsa-miR-4753-3p, hsa-miR-4775, hsa-miR-5191, hsa-miR-590-3p, hsa-miR-642a-3p, hsa-miR-642b-3p, hsa-miR-769-3p
